# TG(18:1(11Z)/14:0/20:5(5Z,8Z,11Z,14Z,17Z))

Organism: Homo sapiens
Source: Harmonizome dataset HMDB Metabolites of Enzymes
Set type: metabolite
Association: protein-metabolite associations by manual literature curation
Measurement: association by literature curation

Genes (34):
- APOA1 (apolipoprotein A1)
- APOA4 (apolipoprotein A4)
- APOA5 (apolipoprotein A5)
- APOB (apolipoprotein B)
- APOC3 (apolipoprotein C3)
- APOE (apolipoprotein E)
- CD36 (CD36 molecule (CD36 blood group))
- CEL (carboxyl ester lipase)
- CES1 (carboxylesterase 1)
- CETP (cholesteryl ester transfer protein)
- CPT1A (carnitine palmitoyltransferase 1A)
- CPT1B (carnitine palmitoyltransferase 1B)
- CPT2 (carnitine palmitoyltransferase 2)
- DGAT1 (diacylglycerol O-acyltransferase 1)
- DGAT2 (diacylglycerol O-acyltransferase 2)
- LIPA (lipase A, lysosomal acid type)
- LIPC (lipase C, hepatic type)
- LIPE (lipase E, hormone sensitive type)
- LIPF (lipase F, gastric type)
- LIPG (lipase G, endothelial type)
- LPL (lipoprotein lipase)
- MGLL (monoglyceride lipase)
- MOGAT1 (monoacylglycerol O-acyltransferase 1)
- MOGAT2 (monoacylglycerol O-acyltransferase 2)
- MOGAT3 (monoacylglycerol O-acyltransferase 3)
- MTTP (microsomal triglyceride transfer protein)
- P4HB (prolyl 4-hydroxylase subunit beta)
- PLB1 (phospholipase B1)
- PNLIP (pancreatic lipase)
- PNLIPRP1 (pancreatic lipase related protein 1)
- PNLIPRP2 (pancreatic lipase related protein 2 (gene/pseudogene))
- PNPLA3 (patatin like domain 3, 1-acylglycerol-3-phosphate O-acyltransferase)
- PNPLA4 (patatin like domain 4, phospholipase and triacylglycerol lipase)
- SLC27A1 (solute carrier family 27 member 1)

Link: http://www.hmdb.ca/metabolites/HMDB49089
